Organism: Caenorhabditis elegans
Source: WormEnrichr library Coexpression Predicted GO Biological Process 2018
Set type: genes predicted for the term from their co-expression with genes already linked to it

Genes (200):
ccb-1, sma-10, unc-2, unc-43, aat-5, clip-1, zfh-2, jnk-1, ckk-1, exc-7, kcnl-2, qui-1, unc-73, tbc-8, unc-64, twk-7, egl-4, C18B12.4, kin-1, M03C11.1, ppm-2, unc-49, amt-3, klu-2, cdk-14,
unc-14, unc-13, dlk-1, par-1, mvk-1, sad-1, nlp-14, nkb-1, hda-4, flp-9, ida-1, flp-11, mlk-1, rei-2, lite-1, unc-53, siah-1, unc-104, unc-36, unc-80, tyra-3, klu-1, kin-2, slo-1, clp-4,
unc-41, rimb-1, pde-3, unc-18, dyc-1, prk-1, gpa-7, pde-4, fbxl-1, sma-9, svh-5, nhr-3, flp-13, flp-21, trp-1, syd-1, egl-2, snt-5, gid-2, rig-6, hif-1, ubc-17, pkc-1, unc-16, snt-4,
gar-3, pdfr-1, gar-2, flp-3, unc-79, odr-3, nca-2, unc-108, zfp-1, gpa-2, saeg-1, cmk-1, cdka-1, ser-4, bar-1, daf-16, syx-2, flp-1, sod-4, dyn-1, mgl-2, cpna-1, unc-103, aex-3, egl-44,
lgc-50, glc-3, ccch-1, ncx-4, mef-2, K09E9.4, let-756, olrn-1, slo-2, unc-9, atgp-1, gpb-1, ras-1, unc-7, F54C9.7, egl-10, flp-18, sek-1, cfi-1, dop-5, frm-3, soc-2, ace-2, pde-1, tom-1,
madf-9, tpa-1, rbf-1, nlp-1, exc-5, grk-2, snt-3, plc-1, abts-3, jph-1, flp-7, C24A8.6, nlg-1, F54D1.6, tub-2, kin-29, gpa-3, daf-5, ceh-18, hlh-30, F21D12.3, cab-1, egl-21, unc-11, F10E7.9,
vhp-1, marc-5, ceh-14, zag-1, dop-2, ncr-1, kcc-2, cpna-5, lin-14, rgs-1, ptl-1, ckr-2, lin-59, egl-19, egl-8, mgl-3, gnrr-4, camt-1, cha-1, eat-4, glo-4, tbc-16, unc-51, dgk-1, rab-3,
sem-4, ptp-3, dop-1, sbt-1, gpcp-1, gbb-1, npr-28, cpna-4, sta-1, tax-6, hlh-11, cccp-1, trp-2, unc-10, ist-1, lgc-56, trk-1, gar-1, cal-4, odr-10, ubc-8, dkf-2, nhr-6, bug-1, lgc-39

Gene set: positive regulation of protein catabolic process (GO:0045732)
